Organism: Mus musculus
Source: Gene Ontology annotations
Aspect: biological process
Evidence codes: IBA biological aspect of ancestor; IDA direct assay; IEA electronic annotation; IMP mutant phenotype; ISO sequence orthology; ISS sequence or structural similarity

Genes annotated directly (7):
- Foxo3 (forkhead box O3): involved in, IMP (happens during cellular response to glucose starvation) PMID:23283301; IEA; ISO
- Mrpl12: involved in, IEA; ISO
- Polrmt: involved in, IBA; IEA; ISO
- Slc25a33 (solute carrier family 25, member 33): involved in, ISS; IEA; ISO
- Tfam: involved in, IDA PMID:2628167; ISS; IEA; ISO
- Tfb2m: involved in, IEA
- Twnk (twinkle mtDNA helicase): involved in, IEA; ISO

Further genes annotated to more specific terms (5):
- Mterf1a
- Mterf1b
- Mterf2
- Tefm
- Tfb1m

GO term: mitochondrial transcription
The synthesis of RNA from a mitochondrial DNA template, usually by a specific mitochondrial RNA polymerase.
Identifier: GO:0006390
Synonyms: transcription from mitochondrial promoter
Parent terms: is a mitochondrial RNA metabolic process; is a DNA-templated transcription; part of mitochondrial gene expression
Child terms with annotated genes: transcription initiation at mitochondrial promoter (5); transcription elongation by mitochondrial RNA polymerase (1); termination of mitochondrial transcription (3)
